PMC11876530-3214633.f4.pdf-123-TFAP2C_TFAP2C
Homo sapiens, Harmonizome dataset Rummagene Transcription Factor Associations 2026

Study: PMC11876530
Set type: transcription factor
Association: gene-transcription factor associations from automated text-mining of biomedical literature
Measurement: association by text-mining

Genes (42):
APP USP25 CTSZ COL9A3 ZBTB46 LTN1 PRELID3B ADAMTS5 CXADR NRIP1 ADRM1 RPS21 RAB22A LAMA5 OGFR RBM38 FNDC11 ARFGAP1 JAM2 ADAMTS1 MTG2 HSPA13 ARFRP1 CDH4 TCEA2
STMN3 TCFL5 HELZ2 ATP5F1E GABPA SYCP2 NELFCD MRPL39 VAPB PCMTD2 LSM14B RWDD2B PMEPA1 YTHDF1 ZNF512B TPD52L2 SS18L1
